Organism: Homo sapiens
Source: GenCC gene-disease validity submissions

Genes (8):
- DLC1 (DLC1 Rho GTPase activating protein): strong (autosomal recessive, PanelApp Australia) PMID:29773874
- ITSN1 (intersectin 1): strong (autosomal recessive, PanelApp Australia) PMID:29773874
- ITSN2 (intersectin 2): strong (autosomal recessive, PanelApp Australia) PMID:29773874
- KANK1 (KN motif and ankyrin repeat domains 1): limited (autosomal recessive, PanelApp Australia) PMID:25961457
- KANK4 (KN motif and ankyrin repeat domains 4): moderate (autosomal recessive, PanelApp Australia) PMID:25961457
- PODXL (podocalyxin like): strong (autosomal dominant, PanelApp Australia) PMID:24048372 PMID:28117080; limited (autosomal recessive, PanelApp Australia) PMID:24048372 PMID:28117080
- TNS2 (tensin 2): limited (autosomal recessive, Ambry Genetics); strong (autosomal recessive, PanelApp Australia) PMID:29773874
- XPO5 (exportin 5): limited (autosomal recessive, PanelApp Australia) PMID:26878725

Disease: nephrotic syndrome
Identifier: MONDO:0005377
